Set: neuroblastoma
Species: Homo sapiens
Database: Harmonizome dataset DISEASES Experimental Gene-Disease Association Evidence Scores
Description: A neuroblastic tumor characterized by the presence of neuroblastic cells, the absence of ganglion cells, and the absence of a prominent Schwannian stroma formation.. A common neoplasm of early childhood arising from neural crest cells in the sympathetic nervous system, and characterized by diverse clinical behavior, ranging from spontaneous remission to rapid metastatic progression and death. This tumor is the most common intraabdominal malignancy of childhood, but it may also arise from thorax, neck, or rarely occur in the central nervous system. Histologic features include uniform round cells with hyperchromatic nuclei arranged in nests and separated by fibrovascular septa. Neuroblastomas may be associated with the opsoclonus-myoclonus syndrome. (From DeVita et al., Cancer: Principles and Practice of Oncology, 5th ed, pp2099-2101; Curr Opin Oncol 1998 Jan;10(1):43-51)|A common neoplasm of early childhood arising from neural crest cells in the sympathetic nervous system, and characterized by diverse clinical behavior, ranging from spontaneous remission to rapid metastatic progression and death. This tumor is the most common intraabdominal malignancy of childhood, but it may also arise from thorax, neck, or rarely occur in the central nervous system. Histologic features include uniform round cells with hyperchromatic nuclei arranged in nests and separated by fibrovascular septa. Neuroblastomas may be associated with the opsoclonus-myoclonus syndrome (MeSH). (Experimental Factor Ontology, EFO_0000621)
Set type: disease
Association: gene-disease associations by integrating evidence from experimental studies
Measurement: genetic association by data aggregation from genome-wide association and other genetic association studies

Genes (6):
PRL, BARD1, LMO1, HACE1, LIN28B, HSD17B12
